Relations of Homo sapiens ZFY in MSigDB transcription factor motif sets, through Pathway Commons

ZFY has its expression controlled by ATF2; ATF6; CREB1; E4F1; MAZ; PAX3; POU2F1; SP1; SP3; YY1.